MYPOP (Myb related transcription factor, partner of profilin)
Homo sapiens, ChEA3 tissue library, lymphatic

Content: genes co-expressed with the factor in samples of this tissue

Co-expressed genes (300):
PRKCSH, MAP2K2, FIZ1, ENTR1, MOGS, POLRMT, PRR14, MEN1, TMUB1, FBXL6, ZNF579, UBALD1, MED25, ARHGDIA, SF3A2, DUS1L, SCAF1, FAM50A, ZNF598, PTGES2, UBQLN4, RFNG, ZFTRAF1, BTBD2, ZNF444,
ZNF787, GSK3A, BAX, TSC22D4, KIFC2, GLI4, PRR22, HSF1, NCLN, CACTIN, TSR3, FAM174C, TRIR, MPND, TRAPPC14, HGH1, VPS4A, ABHD17A, SDF4, RAB11B, CC2D1A, FASTK, HDAC10, IDUA, WIZ,
ZNF837, DRD4, CYBA, TMEM259, ABHD16B, PEX6, VARS1, CPTP, INO80E, ATAD3B, CTB-50L17.10, SCAMP4, SNRNP70, DOHH, CDK11B, ADAT3, NSMF, TMEM203, SHARPIN, MAP3K10, C8orf82, SLC2A4RG, IGSF8, B3GAT3, CSNK1G2,
C1QTNF12, ATP13A1, SOX12, MRPL4, C6orf136, SELENOO, BOP1, MT-CO2, U2AF2, ZNF513, SYMPK, ASPSCR1, AKAP8L, CDC34, ZFYVE19, IRAK1, SSBP4, ANAPC2, GTPBP6, EMC10, R3HDM4, BICRA, ZC3H18, ANTKMT, GDI1,
ARFGAP1, NFKBIB, QTRT1, OGFR, ANKRD24, MINK1, EMD, STX10, SH2B1, PGAP6, PRR7, REXO1, PCED1A, UCN, DLST, RP11-274B21.4, ATP5F1D, RNF208, RP4-669L17.8, FRS3, SLC45A1, SPINDOC, RSAD1, PARP10, SETD1A,
CAPN15, SLX9, BAG6, GTPBP3, ZNF865, TRAP1, TAF10, FBRSL1, ABHD8, DCAF15, PELP1, HPCAL1, PUS1, STK11, HRAS, ABHD14B, TMEM86B, DNAJB2, TELO2, DDA1, TYSND1, POFUT2, ZGLP1, SRRT, DDX51,
FAM3A, TMEM129, NAGLU, TMEM214, SLC25A28, WDR5, SCRIB, RABL6, LMF2, RXRB, SLC25A22, DPP7, KYAT1, CTU2, ADAMTS13, ZDHHC8, SPOUT1, ZNF628, CBX4, FAM229A, TPRN, GPR137, PILRB, SIRT7, PIGQ,
RING1, CLUH, MRPL41, SNRPA, ZNF512B, RP11-5A19.5, SHFL, KDELR1, PABPN1, SLC38A10, USF2, NFKB2, FBRS, SH3GL1, SGTA, ZNF768, CHMP4B, TAFAZZIN, ATG4D, PPP6R2, RAB5IF, MROH6, NDUFAF8, RANBP10, PPDPF,
SSU72, GPAT4, ENDOG, WASH7P, PABPC1L, FO538757.1, MRPL12, CSNK1D, SMPD1, MPZ, SNAPC4, TAF6L, TMEM198, MRPS25, RELL2, SREBF1, SMG9, GADD45GIP1, RANBP3, MT-CO1, DDX56, CCM2, RP11-259G18.1, KAT2A, RPS6KA4,
PTDSS2, PRKACA, RP11-347C12.12, CCDC137, FPGS, CALML6, PRPF19, CDC25B, CSNK1E, VARS2, DAP, INTS11, SPATA25, KLHDC4, ASIC3, PIN1, KHSRP, AC004985.12, F8A1, SLC25A23, INTS15, TPGS1, ABHD12, CHCHD10, NSUN5P2,
MAN1B1, PAK4, MLLT1, LRP5L, CCDC106, CCNL2, YJU2B, NAGPA, FBXO46, PSMD3, MED15, MRPL38, RBCK1, RAB11FIP3, NPEPL1, ZMYND19, NACC1, RPL9P29, D2HGDH, MRPS34, RER1, ANKRD13C-DT, AKT1S1, KLHL17, KMT2B,
CLPTM1, CDK10, WASH2P, FAM167B, PHF23, EIF3G, CTBP1, NELFB, PLPPR2, ZFAND3, SMG5, RP11-274B21.3, DHX37, PNPLA2, FHIP2B, POU5F1P3, EIF5A, STX5, MZF1, SURF1, IRF2BP1, BIN1, NISCH, SIGMAR1, SLC12A9
